Organism: Homo sapiens
Source: Enrichr library GWAS Catalog 2025
Set type: genes mapped to variants associated with a trait
Resource: https://www.ebi.ac.uk/gwas

Genes (65):
ABCB8, ABCF2, ACSBG1, AFF1, AGAP3, AIRIM, AOC1, ASB10, ASIC3, ATG9B, BTF3, CDCA8, CDK5, CHPF2, CIB2, CRABP1, DNAJA4, DNALI1, EDAR, EPHA10, FASTK, FCHO2, FOXD1, FOXL2, FSTL4,
FTO, GBX1, GCC2, GNL2, HSPA4, IDH3A, INPP5B, KCNH2, KLHL8, LIMS1, LMX1B, MANEAL, MEAF6, MTF1, MVB12B, NOS3, NUB1, PTPN13, RPGRIP1L, RSPO1, SH2D7, SKIC8, SLC10A6, SLC4A2, SMARCD3,
SNIP1, SOX2, SULT1C2, SULT1C3, SULT1C4, TBC1D2B, TMEM171, TMEM174, TMUB1, WDR86, YRDC, ZBTB34, ZBTB43, ZC3H12A, ZCCHC10

Gene set: EYEBROW THICKNESS
